Gene list: monocarboxylate:sodium symporter activity
Species: Homo sapiens
Database: Harmonizome dataset GO Molecular Function Annotations 2023
Link: http://amigo.geneontology.org/amigo/term/GO:0140161
Set type: molecular function
Association: gene-molecular function associations from curated gene annotations
Measurement: association by literature curation

Genes (13):
- SLC5A12 (solute carrier family 5 member 12)
- SLC10A2 (solute carrier family 10 member 2)
- SLC10A3 (solute carrier family 10 member 3)
- SLC10A1 (solute carrier family 10 member 1)
- SLC10A4 (solute carrier family 10 member 4)
- SLC6A1 (solute carrier family 6 member 1)
- SLC6A12 (solute carrier family 6 member 12)
- SLC6A11 (solute carrier family 6 member 11)
- SLC6A13 (solute carrier family 6 member 13)
- SLC5A8 (solute carrier family 5 member 8)
- SLC10A6 (solute carrier family 10 member 6)
- SLC6A6 (solute carrier family 6 member 6)
- SLC10A5 (solute carrier family 10 member 5)
